Phenotype: abnormal femur head morphology
Species: Mus musculus
Database: Mouse Genome Informatics, Mammalian Phenotype annotations of single-gene genotypes
Description: any structural anomaly of the highest, globular part of the thigh bone which comprises two-thirds of a sphere and articulates with the acetabulum in the pelvic bone forming the hip joint; the head is attached to the femoral body or shaft by the neck of the femur; its surface is smooth, coated with cartilage in the fresh state, except over an ovoid depression, the fovea capitis femoris, which is situated a little below and behind the center of the head, and gives attachment to the ligament of head of femur
Identifier: MP:0030788
Synonyms: abnormal femoral head morphology; abnormal head of thigh bone
Parent terms: is a abnormal femur morphology
Child terms with annotated genes: large femur head (1)

Genes whose perturbation gives this phenotype (2):
- Gsc (goosecoid homeobox): Gsc<tm1Pgr>/Gsc<tm1Pgr> PMID:9533949
- Hspg2 (perlecan (heparan sulfate proteoglycan 2)): Hspg2<tm1Rdgr>/Hspg2<tm1Rdgr> PMID:17213231

Further genes annotated to more specific terms (1):
- Fgfr3 (fibroblast growth factor receptor 3)
